Organism: Schizosaccharomyces pombe
Source: Gene Ontology annotations
Aspect: biological process
Evidence codes: IBA biological aspect of ancestor; IDA direct assay; IEA electronic annotation; IGI genetic interaction; IMP mutant phenotype; ISO sequence orthology; ISS sequence or structural similarity

Genes annotated directly (14):
- erg28 (Erg28 protein): involved in, ISS PMID:11160377
- erg26 (3 beta-hydroxysteroid dehydrogenase/delta 5-to-4-isomerase): involved in, IBA; IEA
- erg31 (C-5 sterol desaturase Erg31): involved in, IGI with erg32 PMID:18310029; IGI with erg32 PMID:23145048; IBA
- dap1 (cytochrome P450 regulator Dap1): involved in, IMP PMID:17276356
- erg6 (sterol 24-C-methyltransferase Erg6): involved in, IMP PMID:18310029; IMP PMID:23145048; IBA
- cyb502 (cytochrome b5): involved in, ISO
- ins1 (INSIG domain protein): involved in, IDA PMID:19041767
- ccr1 (NADPH--hemoprotein reductase): involved in, ISS; IEA
- oca8 (cytochrome b5): involved in, ISO
- erg5 (C-22 sterol desaturase Erg5): involved in, IMP PMID:18310029; IMP PMID:23145048; IBA
- erg32 (C-5 sterol desaturase Erg32): involved in, IMP PMID:18310029; IGI with erg31 PMID:23145048; IBA
- erg2 (C-8 sterol isomerase Erg2): involved in, IMP PMID:18310029; IBA
- erg4 (C-24(28) sterol reductase Erg4): involved in, IMP PMID:18310029; IMP PMID:23145048; IBA; IEA
- cbr1 (cytochrome b5 reductase): involved in, ISO

Genes annotated directly: involved in, IBA (12):
- hmg1 (3-hydroxy-3-methylglutaryl-CoA reductase Hmg1)
- hcs1 (3-hydroxy-3-methylglutaryl-CoA synthase)
- erg24 (C-14 sterol reductase Erg24)
- erg25 (C-4 methylsterol oxidase)
- erg7 (lanosterol synthase Erg7)
- erg27 (3-keto sterol reductase)
- erg9 (squalene synthase Erg9)
- erg10 (acetyl-CoA C-acetyltransferase Erg10)
- erg12 (mevalonate kinase Erg12)
- erg8 (phosphomevalonate kinase)
- erg1 (squalene monooxygenase Erg1)
- erg11 (sterol 14-demethylase)

GO term: ergosterol biosynthetic process
The chemical reactions and pathways resulting in the formation of ergosterol, (22E)-ergosta-5,7,22-trien-3-beta-ol, a sterol found in ergot, yeast and moulds.
Identifier: GO:0006696
Synonyms: ergosterol anabolism; ergosterol biosynthesis; ergosterol formation; ergosterol synthesis
Parent terms: is a ergosterol metabolic process; is a sterol biosynthetic process; is a phytosteroid biosynthetic process; is a secondary alcohol biosynthetic process
